Gene list: SUDHL10 HAEMATOPOIETIC AND LYMPHOID TISSUE
Species: Homo sapiens
Database: Enrichr library Cancer Cell Line Encyclopedia
Set type: genes highly expressed in a cancer cell line relative to other lines
Resource: https://portals.broadinstitute.org/ccle/home

Genes (420):
BTNL9, NLRP11, WDFY4, DERL3, CRYGA, LOC100505905, LPAR5, GCSAM, NLRP7, LOC387723, ATF5, CDC42, MNMIP1, EEPD1, CAMP, BFSP2, FAM194C, KLRG1, CHRNE, DRC10, TAB1, SERPINA9, KLHL6, ITIH1, KCNIP2,
CD52, TFEB, CD180, CMC4, DNAI1, CD22, MAP4K1, TERT, FOLR2, CYRIA, DAPL1, LINC00901, PSMA8, POU2AF1, ITGB2, PLA2G6, IL2, ANKRD44, CTNND2, H3C7, FABP2, AFF2, DNHD1, LOC100505681, PARN,
MGAT3, SHLD1, GRAP, CRIP3, FOXD2-AS1, LHFPL5, WNT6, L3MBTL4, MIOX, IDH3G, CES3, FCRLA, LOC286359, PRDM15, TAFAZZIN, FLJ35390, SIT1, PCDHA10, DENND6B, LOC100507000, PRPSAP2, ATXN7L2, H2AC4, OR10H2, LOC644794,
PVRIG, ESR2, LINC00320, H2BC14, HTR3A, ABI3, LOC730227, CDYL2, FCRL2, MOB3A, CD247, FCRL3, NUDCD3, DOK3, H3C3, ASB2, C7orf57, SCARNA2, IRF8, GPR146, TBC1D10C, RMI2, CROCC, GJD3, NLRC3,
LOC100287177, PALD1, LOC286149, TIPE2, PID1, LOC100507201, VNN2, CD79B, MRTFA, TNNI1, CD79A, CSK, IGLV2-14, CCDC54, IGHV1-46, SASH3, HLA-DRB6, LOC100507007, PTH, HLA-DOA, TBC1D22A, LOC100507568, LOC100129716, GNGT2, HMCES,
PTPRCAP, LOC100128139, KCNMB2, ERMN, KCNN3, PHF6, RAD51B, MECP2, IL21R, LOC151174, TBC1D1, MPI, LOC100129476, RPRD2, LOC100507408, ATP4A, SNX22, H3C11, RBM26-AS1, ZNF717, PKHD1L1, H2AC16, NEIL1, TBC1D21, CCDC78,
LOC100506080, SLC25A27, RBM38, LOC100505564, LSP1, BCL6, RHOBTB2, KCNH8, HMCN2, ITGAL, COPG2, TNNI2, ZNF589, TBC1D5, NLRP4, PACSIN1, RGS18, TNF, CARMIL2, ENPP3, RASAL3, ARHGAP20, SPATA45, ST8SIA5, TLR9,
MAP2K5, ZNF653, KDM4B, CNTNAP4, MYO1G, GPX5, STIM1, FAM184A, JCHAIN, FAM81A, ELL3, CHRNA4, ANKRD34A, VESTAR, LOC619207, CPNE5, CD48, PRDM10, IZUMO4, P2RY8, MIR210HG, DTX1, SLAMF6, RASGRP3, GANC,
ESPNL, ZC3H11D, PLEKHG7, LOC100131316, FANCD2OS, CIMAP1D, ARHGAP4, LRRC32, EYA3, ASB13, NRGN, LTA, LRRC25, LOC100507266, H3C1, PDZRN4, BPESC1, ACAP1, SPATA31E1, PPP1R16B, CD37, NAPSB, TNFSF8, HASPIN, FAM99B,
IGLV7-43, DUS2, MROH2A, H4C2, LINC00862, TAGAP, SHISAL2A, ANKRD60, PLAC4, DEFB123, DEPDC5, STAG3, ARHGAP25, RBMX2, NCF4, SLCO1C1, RNF32, SLX4, ZFAND4, LINC00474, GLRA1, SYNE3, WDR27, TESPA1, LOC100506762,
TRAC, BCKDHA, LOC100507557, H4C6, PDE6B, MARCHF1, LOC100506014, BCAS4, POU2F2, F9, GGA2, LIMD2, LOC100505746, IGLV6-57, HCK, FAM170B, RAD51, MAST2, SP140, PILRA, CUX2, HLA-DOB, CCDC69, UBE2R2, LOC100507228,
LOC339975, VPREB1, CD1C, ANKMY1, MAP3K7CL, SLC6A16, ACY3, ZNF318, SLC25A42, CD74, BLK, KLRC4, PABIR3, SOAT2, LINC-PINT, USP2, SLC2A5, H3C8, GPR82, MYO9A, H2BC13, BTLA, ALOX5AP, PRKCG, LOC100129250,
GPER1, ITK, LRRK1, SEPTIN1, WAS, H2BC3, RAB33A, PTK2B, SIGLEC10, CD19, CD86, LY86, FLJ32955, H4C13, GPR34, DRD5, GPR18, KATNAL2, ZBTB14, TULP2, C19orf44, SELL, SIPA1L3, EPS15L1, FCRL1,
USF2, UROC1, ANGPTL6, IL38, STAP1, HLA-DPB1, CALHM1, H3C2, SLAMF1, MAPK10, LOC100129034, LOC100289495, LOC100507006, WEE1, SPATA4, MAST3, ZPBP2, ALDOC, MTMR8, LOC100506089, LOC283888, KREMEN2, MKNK2, GDPD5, LINC02912,
TBCC, MAP4K2, LOC100505622, FGF22, ANKLE1, LEKR1, RDM1, CD27, MYO3B, PTAFR, HVCN1, S1PR2, LOC100505786, LOC100506776, LCK, ODF1, INPP5B, STAC3, N4BP3, LOC730091, LOC285547, S100Z, PDE4C, FGR, SAA3P,
LTB, CST13P, LOC100506571, CPM, SH2B2, LOC100133039, CRHBP, NRIP2, TRANK1, SPIB, CALHM3, PTPN18, CIITA, ADORA2A-AS1, ALOX5, RXFP3, RGS13, KLRD1, CORO7, LOC400604, SERPINB9P1, KASH5, LOC100506258, ANKZF1, LINC00487,
MS4A1, RIPOR2, PEX5, TRAV36DV7, CD1A, FCRLB, PLEK, RNF175, CAMK1, SERPINB9, VPREB3, DMC1, LOC100507425, CST9L, LOC100506070, LOC100129597, LY9, SEMA4A, H2BW2, RAP2C
